Organism: Homo sapiens
Source: miEAA, miRTarBase mature

microRNAs (12):
hsa-miR-6736-3p, hsa-miR-940, hsa-miR-6808-5p, hsa-miR-6893-5p, hsa-miR-4514, hsa-miR-26b-5p, hsa-miR-4722-5p, hsa-miR-222-3p, hsa-miR-5695, hsa-miR-4692, hsa-miR-4673, hsa-miR-335-5p

microRNA set: CDK18
